Tomopeas ravum: curated Gene Ontology annotations
Source: UniProt-GOA
Evidence codes: ISS sequence or structural similarity

mitochondrial inner membrane (cellular component, GO:0005743)
- MT-CYB (Cytochrome b): located in, ISS
